Organism: Homo sapiens
Source: Harmonizome dataset GO Biological Process Annotations 2023
Set type: biological process
Association: gene-biological process associations from curated gene annotations
Measurement: association by literature curation

Genes (35):
- ATP5F1B (ATP synthase F1 subunit beta)
- SLC25A13 (solute carrier family 25 member 13)
- CTNS (cystinosin, lysosomal cystine transporter)
- NMNAT1 (nicotinamide nucleotide adenylyltransferase 1)
- ATP5F1C (ATP synthase F1 subunit gamma)
- ATP5PO (ATP synthase peripheral stalk subunit OSCP)
- ENPP3 (ectonucleotide pyrophosphatase/phosphodiesterase 3)
- ENPP1 (ectonucleotide pyrophosphatase/phosphodiesterase 1)
- MYH7 (myosin heavy chain 7)
- ATP5F1A (ATP synthase F1 subunit alpha)
- HSPA1B (heat shock protein family A (Hsp70) member 1B)
- NUDT5 (nudix hydrolase 5)
- ATP1A2 (ATPase Na+/K+ transporting subunit alpha 2)
- CLPX (caseinolytic mitochondrial matrix peptidase chaperone subunit X)
- MYH3 (myosin heavy chain 3)
- TGFB1 (transforming growth factor beta 1)
- AK4 (adenylate kinase 4)
- PARG (poly(ADP-ribose) glycohydrolase)
- MYH6 (myosin heavy chain 6)
- HSPA8 (heat shock protein family A (Hsp70) member 8)
- ABCC6 (ATP binding cassette subfamily C member 6)
- ALDOA (aldolase, fructose-bisphosphate A)
- ATP1B1 (ATPase Na+/K+ transporting subunit beta 1)
- HSPA1A (heat shock protein family A (Hsp70) member 1A)
- NDUFS1 (NADH:ubiquinone oxidoreductase core subunit S1)
- NADK (NAD kinase)
- MYH8 (myosin heavy chain 8)
- PARP1 (poly(ADP-ribose) polymerase 1)
- NUDT2 (nudix hydrolase 2)
- FIGNL1 (fidgetin like 1)
- PRKAG2 (protein kinase AMP-activated non-catalytic subunit gamma 2)
- BAD (BCL2 associated agonist of cell death)
- MYH4 (myosin heavy chain 4)
- OLA1 (Obg like ATPase 1)
- NT5E (5'-nucleotidase ecto)

Set: ATP metabolic process
The chemical reactions and pathways involving ATP, adenosine triphosphate, a universally important coenzyme and enzyme regulator. (Gene Ontology, GO_0046034)
Link: http://amigo.geneontology.org/amigo/term/GO_0046034
